Autism Spectrum Disorder
Homo sapiens, Enrichr library GeDiPNet 2023

Set type: genes associated with a disease
Resource: http://gedipnet.bicnirrh.res.in/

Genes (104):
ANKRD11, AUTS2, AVPR1A, BDNF, CA2, CADPS, CDH10, CEP41, CHD2, CHD8, CIC, CIRBP, CNTNAP2, CTTNBP2, DDHD1, DEAF1, DHCR24, DIO2, DIO3, DIP2A, DIPK2A, DIPK2B, DLG4, DLX1, DNMT3A,
DNMT3B, DPP10, DPP6, DPYD, EHMT1, EN2, EPHX2, FEV, FOXP1, GABRA5, GABRB3, GABRQ, GLRA2, GPR50, GRIN2B, GTF2I, HEPACAM, HEY1, HFE, IL1RAPL1, IQGAP3, IQSEC2, ITGB3, JARID2, LAMC3,
LRRN3, LRRTM3, MAP2K1, MEF2C, MIR486-1, MTNR1A, MTNR1B, MYT1L, NEMF, NF1, NLGN3, NLGN4X, NRXN1, NRXN2, NRXN3, NSUN2, NTSR1, OXTR, PAH, PCDH9, PHB1, POGZ, PPP2R5D, PTCHD1, PTEN,
RAI1, RARB, RELN, RNF135, ROGDI, RYR2, SBF1, SCN1A, SFSWAP, SHANK2, SHANK3, SIN3A, SLC16A2, SLC1A1, SLC2A1, SNTG2, SOX5, SOX9, TBL1X, TET1, TET3, TOP2B, TRIP12, TSC2, TSHZ3,
UBE4A, UNC80, UPP2, USH2A
